Relations of Homo sapiens CX3CR1 in curated interaction databases, through Pathway Commons

CX3CR1 interacts with CCDC167 (IntAct/BioGRID) [PMID 32296183]; CX3CL1 (IntAct/DIP/BioGRID/HPRD) [PMID 9931005, 10488147, 23125415]; HIF1A (BioGRID) [PMID 22952674]; ITGA4 (IntAct) [PMID 23125415]; ITGB3 (IntAct) [PMID 23125415].